Organism: Homo sapiens
Source: ChEA3 tissue library, muscle
Content: genes co-expressed with the factor in samples of this tissue

Co-expressed genes (300):
TNFRSF14, TNFSF12, IL15RA, ZBTB7A, RIN3, MRGPRF, SORBS3, FCGRT, ST6GALNAC6, GSTM5, ZBTB45, MAMLD1, ZDHHC1, CALHM2, FGFR1, SLC45A1, RAET1G, MTX1, CAMK2N1, RAB3IL1, NR2F1, LTBP4, PIP5K1C, PPP1R9B, DEPP1,
NPR2, RAI2, PLEKHO2, ZNF598, MAPK3, ZFP36L2, LITAF, TCF21, CDC42EP4, HEBP1, TICAM1, EPAS1, LINC02881, TMEM204, ARHGEF25, RP11-903H12.5, LRRN4CL, TIMP2, MAPK7, TNFRSF1A, SERPING1, ZNF575, KDSR, C1QTNF9B, ELANE,
TPP1, ADAM33, FAM86FP, RELA, KCNK4, NUMBL, BORCS8-MEF2B, FAM167B, ANGPTL2, FBLN5, HOXA3, PODN, MNT, ZSWIM9, CBR3, FOXF2, RTN4RL2, GHDC, ADM, C1R, RNF26, TWIST2, RECK, GRK5, UBALD1,
SLC8B1, EPHX1, FAM20C, QSOX1, MFAP4, CRTC3, MEPCE, ABHD14B, VAMP4, CFAP410, YPEL3, GJC2, TEX261, PGM5P4, SYVN1, GPR137B, RNF185, MMP2, TEPSIN, PEPD, C1S, MGAT1, NOP53, NKX6-1, GAA,
HIC1, IGFBP4, EPHB6, ADH1A, GNPTG, TMEM256-PLSCR3, RARG, AKT1S1, ZFTA, EHD2, C1RL, SSH3, RANBP3, KCNIP3, F2RL2, GPNMB, MDGA1, KLF4, U47924.6, BTBD2, NBL1, GNL1, RAB1B, ABHD8, PRSS12,
STOM, ZFP41, PIK3IP1, HS1BP3, PCOLCE, LTBR, RIPOR1, TMEM115, GABARAP, RPL28, ENTREP3, GSDMD, ADCY3, RHOG, ZDHHC8, WIPI2, TREX2, PRRT1, CRTC1, SNX33, ZBTB4, FMOD, TBC1D2B, NTN1, PLPP3,
APOL1, ATN1, PRRT3, RBCK1, CIZ1, C11orf68, TNS2, PIANP, HHEX, WIPF1, NR2F2, GPER1, LURAP1L, ZMYND15, MAN2B1, NAALADL1, HDAC7, CYGB, TMEM109, OSR2, ERMAP, CENPBD2P, LRP10, TPRG1L, C17orf58,
ITIH5, ABTB1, RPS6KA2, TEKT4P2, ZBTB2, PLBD2, CLIC6, HS6ST1, SHROOM1, JOSD2, KIAA0930, FIBIN, JDP2, RPS15, NPM2, MAPK11, OLFML1, METTL13, UNC119B, NOB1, CLIP3, SGSH, PI4KB, CST3, RIPOR3,
PDLIM2, SMPD1, GABARAPL1, SLC25A28, LRP3, BMP4, TMEM250, CYBRD1, IKBKG, MXRA8, RASSF1, LAYN, CTSK, VPS9D1, RUSC1, CBR1, RASL11A, CTD-2021A8.3, PCDHGC3, SPON2, SNX9, PLEKHM1, FGF17, MTMR9LP, EML3,
ETHE1, PRELP, CABLES1, MADCAM1, CXCL16, RFNG, ATP6V0CP3, ACKR3, EVA1B, NFASC, LBX2, ADISSP, MXD4, CRTC2, PPM1M, LZTS2, CLDN23, NFE2L2, CD44, SOD3, RSPO1, RGCC, INTS15, NCAM2, ANKRD53,
NAGPA, RP5-1024G6.9, SH3RF3, SCAMP4, PHF1, HPD, IDUA, CBLN3, NHERF2, BDKRB2, MYG1, SPSB1, RASSF2, CENPBD1P, MYD88, ADGRD1, RAB11B, EEF1D, PLPPR2, TOLLIP, TNFSF13, CLDN15, DLGAP4, NADK, TPRA1,
AC234582.1, TRMT61A, MMP17, SOCS1, CRTAP, RP11-248C1.3, EMILIN1, LARP6, RAB7A, KCTD21, VSIR, HSD17B11, ZC3H3, DCN, DENND2A, CYB5R3, MCOLN1, APBB1IP, CTSA, SEPTIN10P1, CAPN5, SGCE, TMEM184B, PCDHGA12, FLT3LG

Transcription factor: HLX (H2.0 like homeobox)
